Structure: ABarpapapp
Species: Caenorhabditis elegans
Database: Alliance of Genome Resources curated wild-type expression
Description: Embryonic cell of pedigree ABarpapapp, precursor of hyp6 syncytium.
Identifier: WBbt:0006299
Parent terms: is a embryonic cell

Genes expressed here (2):
- egl-18 (Putative transcription factor egl-18): (Nematoda Life Stage, in situ reporter) PMID:11532911
- elt-6 (Transcription factor elt-6): (Nematoda Life Stage, in situ reporter) PMID:11532911
